PIM1 (Pim-1 proto-oncogene, serine/threonine kinase)
Homo sapiens, KEA3, prePPI library

Content: binding partners predicted by PrePPI

Interacting proteins (549):
CBX1, MSN, NPAT, POLE, CCNE2, FGF10, PRKG2, NLRP3, PRKACB, TAF1, CCND2, NEK2, FLT3, EP300, CKS1B, PTPRO, CHEK1, PEA15, UBR2, PRKCA, MASTL, RPS3, HEXIM2, FZR1, MAP3K11,
EGFR, CDKN2B, EIF2AK3, NR0B1, CASP3, TGFBR1, CDK12, PRKAA1, NUMA1, STK17A, SGK3, ERRFI1, TRIM21, PHKG1, CUL5, PKIA, MEN1, PSKH1, BRAF, FOXO3, DCLK3, NIM1K, GSK3A, MAP3K13, PPP2R5B,
MRE11, STK17B, ELAVL1, AKT2, HDAC4, NEK8, PLK2, BCAT1, HSPA5, MARK2, CCND3, NTRK3, LIMK1, FOXJ1, MAP3K12, RPS6, PHKG2, CDKN1A, SCYL1, PKMYT1, CDK11A, CLK3, PRKAR2A, SIGIRR, MAP3K14,
TRIB1, CAMK2A, NFKBIA, PRKAR1A, SMAD7, STK26, MAST2, MDM2, CSNK2A2, HSP90AA1, CCNT1, PIN1, MAPK7, FYN, JAK2, ABCB1, SMAD4, CDK6, RB1, NEK3, PIM2, AKT1, RPS6KA3, PTK2B, FKBP1A,
MAP3K9, ZBTB1, TERF1, PLK3, PRKD3, CDK5R1, SHMT1, RELA, PLCG2, CSNK2A1, CTNNBIP1, CDC7, MAST3, YWHAG, STRADB, CCNY, RPS6KC1, MAST4, YWHAZ, CAMK2B, PEX14, STK31, MAST1, PSMD1, PAK1,
CCNG1, CAT, CDKL1, ACVR1C, HINFP, TESK1, LYN, PTEN, MAP3K3, SPEG, NFKBID, TCF7L2, DYRK1A, ID2, BANP, BTRC, GNAI2, NCK2, MYO16, KIT, EIF2AK1, BRSK2, CSK, PRKD1, CUL3,
PSMD10, DAP, NLK, MYO3A, STK11, PRKAR2B, TFPT, RBL2, CABLES2, RND1, BMX, IRAK2, TRIB3, BAD, CIT, SBK2, BEND7, CCNA2, TNIK, GRB2, EPHA3, CEBPG, ADAM17, GRK5, KALRN,
MKNK2, JUN, ULK2, ULK1, CDC25C, TCF3, DCLK1, SMAD3, THRA, DCAF4, PTK2, TTBK2, SMARCA4, GNAZ, PSMD4, H3-4, STK24, PLK4, ZAP70, CDK5, MAPK4, PDGFRA, TSSK4, CDKL3, RSF1,
CCNK, CDK13, ARRB2, PASK, PRKCD, NTRK1, VRK2, FOSL1, IRAK1, MAPK8, BCL2L1, GADD45A, E2F4, SIK3, APC, MAP2K3, BCR, GNAL, ID4, NRBP1, MAP3K6, GNB1, CDC34, EIF4E, HR,
DBF4, CDKN1B, MEX3B, SOCS1, DAPK3, NHLH1, MAP3K5, MARK4, CDK4, TP53BP2, MYC, CCND1, CUL4A, LATS2, SPDYA, ULK3, CSNK1A1L, MTOR, PIM1, MAP3K7, DCP1B, CDK9, RPS6KL1, INHBA, SIN3A,
PRKCE, CEBPB, DMPK, EDC3, HIPK2, PPP3CA, CDKN2C, MAPK6, LMTK1, PLK5, TNNI3K, SIK1, SKP2, YWHAQ, ERBB4, CSNK1A1, MAP3K8, ACVR1, IKBKG, PKIB, TNKS, BCL3, ROCK1, SMG5, STAT3,
AURKC, IGF1R, HDAC2, MAP3K20, RARA, BCCIP, CSNK2B, ID1, PRKACG, TNF, PKN3, CDC42BPB, TGFBR2, TAB2, GRK1, CSNK1G2, CCNE1, CUL1, YWHAB, TFAP4, NEK7, IRAK3, INSRR, MAP3K2, CAMK1D,
TRIB2, PDGFRB, CREBBP, CDK7, SUMO1, NOTCH1, DDIT3, ARRB1, TP53, STK36, PAK4, ADRB2, PRKACA, GFI1, TRAF1, ERN1, BRSK1, ARHGEF2, MCL1, MAP3K10, AKT3, IL1A, LCK, PTPRC, MELK,
AURKB, ICAM1, CDC37, SHC1, GSK3B, CSNK1D, MAP4K4, RPS6KB1, BCL2, CDKN3, TRIM28, STK40, NFATC1, CUL2, ABL1, TNFRSF4, OXSR1, NUAK1, FOXO1, HIPK4, CCN2, PDPK1, GSPT1, CAD, YWHAE,
ACAP1, TUT4, SIRT1, IRS1, CDK1, PXK, PROX1, STK3, CTNNB1, PRKCQ, ALK, STAT1, CDC20, MAPRE1, IRS2, CAMKK2, SYK, BRCA1, DYRK3, PPP2CA, SFN, SOCS3, RPS6KA4, CSNK1E, YBX2,
FLNA, ERN2, STRADA, MAPK1, MAX, ILK, ID3, LMTK2, PHIP, PPARGC1A, AURKA, LMTK3, ACVR2B, MYLK2, PRKAG1, EPB41L5, DDX6, SP100, MDFI, MAP4K2, FGFR1, EPB41, RIPK2, RBL1, APP,
DNAJA3, CDK14, CCNF, HSPA4, TAOK3, RHOU, GPR132, PAK2, BUB1B, CDKL5, MAPK15, SND1, TRAF4, MADD, SQSTM1, BMPR1A, PRKCH, CDK5R2, MAPK3, CLK1, YES1, PRDX2, STK38, MAP3K1, CCNB1,
CALR, TSSK2, MAPKAPK2, FOXS1, BRCA2, USP7, STK4, PRKCZ, PLK1, BARD1, FH, CHEK2, CSNK2A3, CDC25A, STK25, PBX1, PRKX, EIF2AK2, MAP4K5, ESR1, SMAD6, TRAF6, PRKCB, FXR2, CCNG2,
RCC1, LRRK2, NBN, STK32B, UHMK1, PRKCG, EDN1, MAK, ITK, TRAF2, GRK2, PRKD2, NOD2, PKN2, CBX3, KDM1A, MARK3, H3C13, STAT5B, HSP90AB1, NUAK2, DAPK1, NPM1, USP2, ERBB2,
VRK1, MAP2K1, PPP1R27, MAPK12, ATM, CCNA1, ROCK2, BCL6, LIMK2, HIPK3, RAF1, BAG3, PKN1, EIF4EBP1, HCK, BRD4, INSR, MAP4K1, FOXP3, E2F6, TAOK2, SRC, PPP6C, FES, CYLD,
PTK6, CDK2, IKBKB, ACVR1B, PRKCI, MINK1, STK32C, MAP2K7, CAMKK1, DNM2, RPS6KA1, NFKB1, CDK10, RBCK1, HDAC1, PIM3, DIRAS3, EPHA2, HEXIM1, MAP3K21, LATS1, PRKAA2, GRK4, CDKN2A, CLK4,
STAT5A, PAK3, GIT1, RHOA, RPS19, SIK2, FER, ERBB3, DCP1A, CDKN2D, PRKAB1, SGK1, GRK6, SNX6, ABL2, NEK6, PRKAR1B, MACF1, CAV1, PKIG, MAP3K4, TNK1, RIPK1, CHUK
